Disease: malignant histiocytic disease
Species: Mus musculus
Database: Rat Genome Database disease ontology annotations
Description: Distinctive neoplastic disorders of histiocytes. Included are malignant neoplasms of MACROPHAGES and DENDRITIC CELLS.
Identifier: DOID:2570
Synonyms: Malignant Histiocytic Disorder
Parent terms: is a histiocytosis; is a Neoplasms by Histologic Type
Child terms with annotated genes: histiocytic sarcoma (3); follicular dendritic cell sarcoma (1)
Evidence codes: IAGP association of genotype and phenotype

Genes annotated directly (1):
- Rcbtb2 (regulator of chromosome condensation (RCC1) and BTB (POZ) domain containing protein 2): IAGP from MouseDO

Further genes annotated to more specific terms (4):
- Rag2 (recombination activating gene 2)
- Rag1 (recombination activating 1)
- Dclre1c (DNA cross-link repair 1C)
- Stat3 (signal transducer and activator of transcription 3)
